Organism: Aspergillus nidulans FGSC A4
Source: Gene Ontology annotations
Aspect: biological process
Evidence codes: IBA biological aspect of ancestor

Genes annotated directly (1):
- nudI (protein nudI): involved in, IBA

Further genes annotated to more specific terms (21):
ANIA_00143, ANIA_01953, ANIA_02101, ANIA_02686, ANIA_03589, ANIA_04612, ANIA_04664, ANIA_04961, ANIA_06323, ANIA_08719, ANIA_10804, ANIA_11344, benA, eb1, klpA, nudA, nudC, nudE, nudG, uncA, uncB

GO term: transport along microtubule
The movement of organelles or other particles from one location in the cell to another along microtubules, driven by motor activity.
Identifier: GO:0010970
Synonyms: establishment of localization by movement along microtubule; movement along microtubule
Parent terms: is a microtubule-based movement; is a cytoskeleton-dependent intracellular transport; is a microtubule-based transport
Child terms with annotated genes: organelle transport along microtubule (16); protein transport along microtubule (6)
